GO term: beta-catenin destruction complex binding
Species: Bos taurus
Database: Gene Ontology annotations
Description: Binding to a beta-catenin destruction complex.
Identifier: GO:1904713
Synonyms: APC-Axin-1-beta-catenin complex binding; Axin-APC-beta-catenin-GSK3B complex binding; BDC binding; beta-catenin degradation complex binding
Parent terms: is a protein-containing complex binding
Aspect: molecular function
Evidence codes: IEA electronic annotation

Genes annotated directly (2):
- AMER1 (APC membrane recruitment protein 1): enables, IEA
- LRRK2 (leucine rich repeat kinase 2): enables, IEA
